GO term: pyridoxal 5'-phosphate salvage
Species: Homo sapiens
Database: Gene Ontology annotations
Description: Any process that generates pyridoxal 5'-phosphate, the active form of vitamin B6, from derivatives of it without de novo synthesis.
Identifier: GO:0009443
Synonyms: pyridoxal 5' phosphate salvage
Parent terms: is a pyridoxal 5'-phosphate biosynthetic process; is a metabolic compound salvage
Aspect: biological process
Evidence codes: IBA biological aspect of ancestor; IC inferred by curator; IDA direct assay; IEA electronic annotation; IMP mutant phenotype

Genes annotated directly (1):
- PDXK (pyridoxal kinase): involved in, IDA PMID:10987144; IC PMID:17766369; IDA PMID:17766369; IMP PMID:31187503; 3 more
